# NTPCR

Organism: Homo sapiens
Source: Harmonizome dataset Pathway Commons Protein-Protein Interactions
Set type: interacting protein
Association: protein-protein associations from low-throughput or high-throughput protein-protein interaction data
Measurement: association by data aggregation

nucleoside-triphosphatase, cancer-related.  (NCBI Entrez Gene Database, 84284)

Genes (943):
LRRC47, ACTA1, FSCN1, WDR11, PFDN2, PFKP, LARS1, ITGA4, ARF6, MYO1F, SSR4, BOLA2, RPL5, ARHGAP8, SART3, MIF, PPIL1, PPP1CC, TOP2A, EMD, EEF1G, GNAI3, CCAR1, KIF2C, SERPINB6,
PLLP, NSUN2, RPL26, CUL4A, PAFAH1B3, VDAC2, S100A7, ZW10, PICALM, RPS15A, SF3B3, DNMT1, DYNC1H1, TFAM, DNM2, HMGB2, SNAPIN, MSN, RBBP4, SLFN5, IPO7, ATP5F1A, PSMA4, H4C6, RPL31,
KPNB1, RPL23, RPS3A, FNTB, EIF3L, PPP5C, PSMB1, TPD52L2, FBL, SEC24C, PSMD2, UBE2M, RPS14, RPS28, OSBP, TOMM34, HSPA9, NUCLEOLIN, ARPC3, UPF1, ANKRD17, CNOT1, PNP, RPL24, SRSF9,
RAC1, LYPLA2, IST1, SPTBN1, FKBP8, CYTH1, IGF2BP2, ACSL3, CCT6A, STRN3, CHCHD3, SRP9, ACAT1, RPL13, EFHD2, EEF2, COPG2, RHEB, RAVER1, PHB1, REPS1, EEF1AKMT3, RPL12, FERMT3, VARS1,
FUBP1, STIP1, SFPQ, HLA-B, NUDC, ERC1, COG6, PSME3, PES1, PPP1CB, KIDINS220, NIPSNAP1, ARHGAP1, HECW2, GTF2B, FASN, SLC25A22, SMCHD1, ADD1, HNRNPA1, ESD, CNN2, EIF4A3, CHMP2A, HBZ,
TALDO1, NDUFB4, CLTC, YBX1, LYPLA1, FANCD2, ARF1, PKM, CAPZA1, TCERG1, CLTA, MAP7, KRAS, APRT, WDR5, PFKFB2, PPP2R1A, HNRNPD, ITGA5, HNRNPU, RUVBL1, ATP6V1H, RPS4Y1, TUFM, IARS1,
DAZAP1, SLC25A24, RPS19, ANXA11, AIP, DDX39B, MCM4, CYTH3, NUP210, THOC1, AGPS, AARS1, IGHG1, HLA-H, MYH14, PIGS, ADAMTSL4, POLD1, PDCD6, VAPA, RPS7, PHGDH, RPS8, YARS1, SFXN1,
DIAPH1, HIP1R, DDOST, PSMD1, PPID, VASP, ADD3, SPTLC1, RCC2, QARS, BYSL, IGKC, PTPN23, DDX3X, GART, DECR1, RPS9, COPG1, HP1BP3, AP1B1, ELAVL1, KRT8, HEATR1, ENO1, AFG3L2,
RAC2, MAP4, BPNT1, DDX21, EEF1B2, COQ8A, RPN1, RPL38, SRP72, DNAJA1, PRMT1, PCM1, KLC4, ALDH1B1, COPS7A, UNC45A, PRKCA, PPA1, UBR4, ANP32B, MTREX, COPS6, RPS4X, PPT1, DBN1,
CCT3, XPOT, FLOT1, YWHAE, UBE2O, COPB2, PDCD6IP, ITGB1, CDK12, PAICS, CSNK2B, H2AC19, COG4, RPL30, EPS15, PDHA1, RRAS, STON2, RPS6, LASP1, RPS27, MYO1C, PHLDB1, NOP56, SEPTIN9,
PSMD6, CAPZB, ZC3H15, SDHB, HSP90AB1, PDCD10, HNRNPA2B1, PSMD12, H2BC3, MMS19, ACADVL, MYL12B, CAPG, RAB5B, UBAP2L, SLC25A1, PPIB, CCT5, RPL10A, HSPE1, CAD, HBG2, NOMO2, NUP93, DARS1,
RPL18A, FARSA, CNP, SERPINB1, ATXN2L, TARDBP, RPS3, PFN1, AP2S1, GPN1, DDB1, PTGES3, LDHA, SMC1A, MEMO1, EHD1, PGAM1, CDK18, NUP188, ANXA7, APOE, SNRPD3, VTA1, HNRNPH3, UBL5,
RPS20, ARFGEF2, OLA1, DNAJC7, SEC22B, CYCS, ANXA2, SF3B2, VDAC1, FKBP4, FUBP3, CD9, SCRIB, CBS, CRKL, PGAM5, SEC31A, PLIN3, HSPA5, MCM2, ATP5F1C, PHF5A, LGALS3, TTC39B, LRRC59,
HSD17B10, PFKM, NSF, MEPCE, AK2, TUBG1, ARF5, CDK2, PRPF8, TBC1D4, COG1, MAPK1, PTBP1, CDH1, ASAH1, XPO7, PSMB2, RBMX, ACTN4, LRPPRC, NSDHL, PARP1, MTHFD1, EIF3E, PRPS2,
PKN2, SNX5, ST13P4, EIF3I, TRAFD1, ALDOA, CCDC22, NAA38, NONO, SCAP, PRDX2, ESYT1, MDN1, RSL1D1, STXBP5, SERBP1, PABPC4, MACF1, LAS1L, UBXN1, RPL10, PSMC6, PDIA3, PDS5A, ACACA,
CSE1L, DSTN, ACTR1B, FUS, SNRNP200, RPS24, HSP90AA1, SAR1B, AFDN, PPP1CA, SLC2A1, MTHFD2, STAMBP, RFC4, MCM5, G3BP1, CAPRIN1, FIG4, GOLGA7, FNTA, RPL14, HSD17B4, PCMT1, RBM14, ETHE1,
DHX15, HSPD1, H3-4, ACP1, STUB1, EPRS1, EIF3K, ILF3, MOGS, PITPNB, PTPN11, SQOR, SRI, RPL15, GNB4, RPL13A, SMG1, CCT4, FLNB, GAPDH, RALA, PCBP1, SEPTIN11, PCNA, RPS5,
VIM, LAP3, LMNB1, SGPL1, HNRNPR, ANPEP, IPO5, SAMHD1, RPS21, PSMD9, COPS4, MYH11, EPCAM, SNRPF, NAA15, SRM, HIP1, RSU1, SRP14, RAP2B, VPS51, EEF1D, XRCC6, PRPF6, MRPL43,
PI4KA, VPS4A, SRP68, DDX5, RPS26, PTPN9, RCC1, SPTAN1, KIF5B, BABAM2, ERLIN1, IQGAP2, EIF3D, PLEC, PLA2G4A, ACTC1, YWHAB, RPL35, CTSH, MBNL1, EIF4G2, HMGB1, LONP1, KHSRP, SLC25A4,
GPA33, CFL1, RPS23, HNRNPA0, ECPAS, MYL1, CLTCL1, SNX3, TYMS, VCP, NACA, HK1, PYGB, LDHAL6A, TTLL12, TKFC, DCTN2, RAP1B, H1-10, COPS8, EIF3C, RBM4, YME1L1, RANBP1, PRDX1,
MX1, SMARCA4, CHD4, DIS3, TRAP1, EIF4E, ARHGDIB, TPR, ATP1A1, COPS3, SRPK1, SGTA, SSRP1, UBE2NL, TOR1AIP1, TMOD3, HUWE1, CYTH2, GP1BB, PDZD8, BZW1, PGM3, ACLY, MYO1E, PSMD3,
TP53, EFTUD2, DRG1, RPLP0, LARP1, IQGAP3, ALDH8A1, ETF1, SLC25A5, ACSL4, TLN1, ARCN1, LLGL2, ACTB, ATP5ME, PLS1, RPL7, PUM1, TPM3, HLA-A, PIP4K2C, HADHA, GMPS, EXOC4, KRT2,
ILF2, ACTG1, PDXK, CNOT9, RUVBL2, SNRPD2, PSMA1, DDX6, AP3B1, SRSF6, DPM3, PPIA, RPA3, HNRNPAB, PSMA7, NDUFS1, MARCKSL1, RPL32, TFRC, PIK3R2, SDCBP, H1-4, IGHA1, LGALS1, ACO2,
RPN2, AP2M1, RPS13, HSPA8, FANCI, SDHA, GNPAT, KRT19, TMOD2, SLC25A6, LRRK2, COPE, YTHDF2, PMVK, GANAB, PIN1, CPT1A, PRPF3, CAPZA2, EPB41L2, CDK1, EDC4, RPL21, DNAAF5, ARL2,
TRIM28, DYNC1I2, IMMT, AIMP2, GNE, CPSF7, EHD4, HSDL2, CALML5, STAT5B, ADAP1, FARSB, PHB2, PRRC2C, COASY, SYK, GSTP1, TNPO1, ACSL5, GTF2I, PRMT5, BAG6, PRKN, MYO1D, RACK1,
PYCR1, SNX2, EIF4H, LMNA, ANKHD1, HNRNPM, SMARCA5, MVB12A, UBA1, PSMD5, RPL6, HBG1, GNB1L, DDX17, VAC14, CCT2, CDK20, PTER, UCK2, MRPS23, SLC25A11, MACROH2A1, VAMP8, TUBB6, CACYBP,
ITGB4, EZR, TIAL1, AIFM1, BUB3, ITGA6, MAGED2, RAB11B, RPL18, MYO6, G6PD, CUL2, ELMO1, SEPTIN7, FLNC, DYNC1LI2, ATP5PO, RPL7A, COX6C, RALB, SYNCRIP, SENP3, OXSR1, RO60, ALDH18A1,
ALYREF, RABL6, ACTN1, INPPL1, VCAM1, SNRNP70, S100A8, KNTC1, B3GAT3, HNRNPA3, QKI, SNRPD1, CIRBP, VCL, TPT1, TBC1D15, SRP54, TOP1, SCCPDH, COPS5, PPIH, PLEK2, SLIRP, ACTA2, HSPB1,
HNRNPK, MYH9, LTN1, RAN, POLR2B, ATP2A2, CTNND1, DDX18, CHMP4B, NQO1, AHNAK, IQGAP1, RPS18, NUP155, SRSF1, COPB1, ARL1, CCT7, STOM, STAT1, MYL6, NIPSNAP2, GALK1, DUSP23, MRPL19,
LBR, AP3S1, NUDT4, RPS16, KIF2A, AP2A1, H2BC13, KRT16, HBA2, NUP214, CCT8, ACBD5, MSH5, DDX42, UTP18, LSM3, MYO1B, STAT3, ZYX, RBM3, DHX16, MCM7, TUBB4B, NPM1, RAB11A,
AP2B1, COPA, RPL17, HK2, C11orf58, RPL22, HSPA1B, CUL3, PABPC1, PLCD3, GRB2, PTCD3, ARF4, CYFIP1, POTEE, MTR, FLNA, SND1, NUP133, KRT6A, TTC9C, CD2AP, AKT1, GSTK1, SEC23A,
LDHB, GLMN, YES1, NDUFA2, KPNA2, SARNP, CAMK2G, HELLS, PPP2CB, TMPO, ZNF24, IGF2R, ARF3, CAPNS1, RPL4, LARP4B, TSPAN8, CBX3, MSH2, CSNK1A1, COPZ1, TUBA1A, AIMP1, NCLN, GDI1,
HBE1, FN1, RPS11, GLRX3, VPS35, RPS2, RAB7A, ACTR3, SAR1A, PSMD13, NOP58, RAB5C, AP1G2, PSMC5, PRDX6, SCP2, TMEM33, SUPT16H, NME2, MARS1, WASF2, RPL19, SF1, MACROD1, NUP160,
DTYMK, MAPK3, AKR7A2, HADHB, PSMD11, NAPA, UBQLN1, TXN, AGR2, ACSM3, TUBB, PFKL, RPA1, CORO1C, ERAP1, VSNL1, RARS1, MRTO4, MAPK8, NEDD4, RPA2, EPS15L1, IPO4, RAB10, PTGS2,
MATR3, BLVRB, EPN1, COPS7B, PTGES2, WASF1, SMAP1, RPL23A, TPD52, RBM39, NCKAP1, HACD3, ITSN2, UBC, LGALS4, RAB35, CLIC1, TARS1, IGF2BP1, SET, FAR2, STMN1, NSRP1, COPS2, ATAD3A,
EIF4G1, CES2, CAND1, TP53I3, WDR36, ATP5F1B, UBE2N, NUP107, XPO5, CYFIP2, MAPRE1, GCN1, FDFT1, PCBP2, NUDT21, SARS1, CTNNB1, MYL6B, CBL, BZW2, RPL11, CTSD, UBE3C, HNRNPDL, TCP1,
DDX1, MYO18A, NAT1, NADSYN1, ABCE1, MCM3, MYBBP1A, MROH1, NAP1L1, UBL4A, ARRB1, MINPP1, TAGLN2, CAPN1, EIF3A, HMGA1, HNRNPC, SEPTIN2, CASP3, XRCC5, ATP6V1B2, KRT9, RAB6A, HNRNPL, STARD10,
PRKDC, RPL3, YWHAZ, ANXA1, CKAP5, SLC25A3, ACTR2, U2AF2, XPO1, NDUFS3, EIF2S1, HNRNPH1, CNBP, DHX30, EBNA1BP2, TMEM109, RPSA, ACSS2

Link: http://www.ncbi.nlm.nih.gov/gene/84284
